Organism: Homo sapiens
Source: Enrichr library BioPlex 2017
Set type: proteins that physically interact with the named protein or belong to its complex
Resource: http://bioplex.hms.harvard.edu/

Genes (14):
CIRBP, FAM177A1, FARP2, FBL, GAR1, LACTB, LSM6, NTAQ1, RBFOX1, RBFOX2, RPL15, RPS2, SNRPN, TINAGL1

Gene set: RIOK1
